Organism: Sus scrofa
Source: Gene Ontology annotations
Aspect: biological process
Evidence codes: IBA biological aspect of ancestor

Genes annotated directly (1):
- SRGN (serglycin): involved in, IBA

GO term: maintenance of granzyme B location in T cell secretory granule
A process in which the protease granyme B is maintained in a secretory granule in a T cell and prevented from moving elsewhere.
Identifier: GO:0033382
Synonyms: maintenance of granzyme B localization in T lymphocyte secretory granule; maintenance of granzyme B localization in T-cell secretory granule; maintenance of granzyme B localization in T-lymphocyte secretory granule
Parent terms: is a maintenance of protease location in T cell secretory granule; part of granzyme B localization to T cell secretory granule
